oxaloacetate metabolic process
Canis lupus familiaris, Gene Ontology annotations

The chemical reactions and pathways involving oxaloacetate, the anion of oxobutanedioic acid, an important intermediate in metabolism, especially as a component of the TCA cycle.

Identifier: GO:0006107
Synonyms: oxaloacetate metabolism
Parent terms: is a dicarboxylic acid metabolic process
Aspect: biological process
Evidence codes: IBA biological aspect of ancestor; IEA electronic annotation

Genes annotated directly (3):
- MDH1B (malate dehydrogenase 1B): involved in, IBA
- PCK1 (phosphoenolpyruvate carboxykinase 1): involved in, IBA; IEA
- NIT2 (nitrilase family member 2): involved in, IBA; IEA

Genes annotated directly: involved in, IEA (4):
- ACLY (ATP citrate lyase)
- FAHD1 (FAH domain containing oxaloacetate decarboxylase 1)
- FAHD2A (fumarylacetoacetate hydrolase domain containing 2A)
- PCK2 (phosphoenolpyruvate carboxykinase 2, mitochondrial)
